Organism: Homo sapiens
Source: Orphanet rare diseases and associated genes

Associated genes (2):
- GNA11 (G protein subunit alpha 11): disease-causing somatic mutation(s), PMID:28120216
- PIK3CA (phosphatidylinositol-4,5-bisphosphate 3-kinase catalytic subunit alpha): disease-causing somatic mutation(s), PMID:31909475

Disease: Diffuse capillary malformation with overgrowth
Identifier: ORPHA:714737
Parent terms: is a Overgrowth syndrome; is a PIK3CA-related overgrowth spectrum disorder with vascular malformation; is a Reticulated capillary malformation; is a Syndromic port-wine capillary malformation
